GO term: peptidyl-arginine methylation, to symmetrical-dimethyl arginine
Species: Homo sapiens
Database: Gene Ontology annotations
Description: The process of methylation of peptidyl-arginine to form peptidyl-N(omega),N'(omega)-dimethyl-L-arginine.
Identifier: GO:0019918
Parent terms: is a peptidyl-arginine omega-N-methylation
Aspect: biological process
Evidence codes: IMP mutant phenotype

Genes annotated directly (1):
- NDUFAF7 (NADH:ubiquinone oxidoreductase complex assembly factor 7): involved in, IMP PMID:24089531
